microRNA set: HTRA4
Species: Homo sapiens
Database: miEAA, miRTarBase mature

microRNAs (3):
hsa-miR-128-3p, hsa-miR-335-5p, hsa-miR-7-5p
